# Losartan

Organism: Homo sapiens
Source: Enrichr library MAGMA Drugs and Diseases
Set type: genes mapped to variants associated with a trait
Resource: https://github.com/nybell/drugsets/tree/main/DATA/GENESETS

Genes (9):
ABCB1, AGTR1, CAMK1D, CYP3A4, CYP3A5, NPHS1, STK39, UGT1A1, UGT2B7
